# SORBS3

Organism: Homo sapiens
Source: miEAA, miRTarBase mature

microRNAs (18):
hsa-miR-1224-3p, hsa-miR-1228-3p, hsa-miR-1229-3p, hsa-miR-1260a, hsa-miR-1260b, hsa-miR-329-3p, hsa-miR-362-3p, hsa-miR-3941, hsa-miR-4433a-5p, hsa-miR-4433b-5p, hsa-miR-466, hsa-miR-4672, hsa-miR-600, hsa-miR-603, hsa-miR-6748-3p, hsa-miR-744-5p, hsa-miR-8485, hsa-miR-877-5p
